# RNA polymerase I complex (GO:0005736)

Organism: Homo sapiens
Source: miEAA, GO Annotations indirect mature

microRNAs (315):
hsa-miR-6788-5p, hsa-miR-548i, hsa-miR-6727-3p, hsa-miR-3118, hsa-miR-365a-3p, hsa-miR-519c-3p, hsa-miR-508-5p, hsa-miR-1200, hsa-miR-940, hsa-miR-3652, hsa-miR-3678-3p, hsa-miR-6750-5p, hsa-miR-6731-5p, hsa-miR-4794, hsa-miR-1236-3p, hsa-miR-766-5p, hsa-miR-92a-2-5p, hsa-miR-7106-5p, hsa-miR-7160-5p, hsa-miR-548h-5p, hsa-miR-6127, hsa-miR-548au-5p, hsa-miR-20a-5p, hsa-miR-526b-3p, hsa-miR-10a-5p,
hsa-miR-454-3p, hsa-miR-4649-3p, hsa-miR-654-5p, hsa-miR-1295a, hsa-miR-2467-3p, hsa-miR-3929, hsa-miR-4635, hsa-miR-17-3p, hsa-miR-1233-5p, hsa-miR-140-3p, hsa-miR-616-5p, hsa-miR-4282, hsa-miR-6751-5p, hsa-miR-548o-5p, hsa-miR-1205, hsa-miR-26a-5p, hsa-miR-342-3p, hsa-miR-93-5p, hsa-miR-15a-3p, hsa-miR-4753-5p, hsa-miR-1343-3p, hsa-miR-4765, hsa-miR-548ay-5p, hsa-miR-1972, hsa-miR-378a-5p,
hsa-let-7b-5p, hsa-miR-6511a-5p, hsa-miR-423-3p, hsa-miR-30c-1-3p, hsa-miR-548ad-5p, hsa-miR-4505, hsa-miR-1827, hsa-miR-6742-3p, hsa-miR-505-5p, hsa-miR-5582-5p, hsa-miR-4284, hsa-miR-132-3p, hsa-miR-497-5p, hsa-miR-4764-3p, hsa-miR-548p, hsa-miR-589-3p, hsa-miR-6771-3p, hsa-miR-548ak, hsa-miR-6836-5p, hsa-miR-3679-3p, hsa-miR-15b-5p, hsa-miR-6884-5p, hsa-miR-138-5p, hsa-miR-548b-5p, hsa-miR-4456,
hsa-miR-9-5p, hsa-miR-6129, hsa-miR-301a-3p, hsa-miR-373-5p, hsa-miR-3666, hsa-miR-548w, hsa-miR-6513-3p, hsa-miR-4673, hsa-miR-8062, hsa-miR-134-5p, hsa-miR-4779, hsa-miR-6852-5p, hsa-miR-519d-3p, hsa-miR-130b-3p, hsa-miR-4698, hsa-miR-6771-5p, hsa-miR-5581-3p, hsa-miR-1297, hsa-miR-3681-3p, hsa-miR-449c-5p, hsa-miR-485-5p, hsa-miR-1277-5p, hsa-miR-6165, hsa-miR-548aq-5p, hsa-miR-501-5p,
hsa-miR-1228-3p, hsa-miR-6893-5p, hsa-miR-296-5p, hsa-miR-216a-3p, hsa-miR-1910-3p, hsa-miR-6895-5p, hsa-miR-6848-5p, hsa-miR-371b-5p, hsa-miR-124-3p, hsa-miR-548am-5p, hsa-miR-155-5p, hsa-miR-3174, hsa-miR-548ar-5p, hsa-miR-17-5p, hsa-miR-6721-5p, hsa-miR-665, hsa-miR-7704, hsa-miR-7110-5p, hsa-miR-6769a-5p, hsa-miR-1321, hsa-miR-6747-3p, hsa-miR-3665, hsa-miR-548ab, hsa-miR-4747-3p, hsa-miR-664a-5p,
hsa-miR-1306-3p, hsa-miR-548as-5p, hsa-miR-4701-3p, hsa-miR-4302, hsa-miR-8485, hsa-miR-4652-5p, hsa-miR-548d-5p, hsa-miR-6736-5p, hsa-miR-4478, hsa-miR-1262, hsa-miR-5693, hsa-miR-548a-5p, hsa-miR-16-5p, hsa-miR-6878-5p, hsa-miR-195-5p, hsa-miR-4465, hsa-miR-6499-3p, hsa-miR-374a-3p, hsa-miR-374b-5p, hsa-miR-4763-3p, hsa-miR-3926, hsa-miR-548e-5p, hsa-miR-4645-5p, hsa-miR-203b-3p, hsa-miR-6715b-5p,
hsa-miR-149-5p, hsa-miR-99a-3p, hsa-miR-34b-5p, hsa-miR-194-5p, hsa-miR-6838-5p, hsa-miR-6769b-5p, hsa-miR-24-3p, hsa-miR-6757-5p, hsa-miR-6842-3p, hsa-miR-4266, hsa-miR-548bb-5p, hsa-miR-587, hsa-miR-5704, hsa-miR-569, hsa-miR-548ae-5p, hsa-miR-939-3p, hsa-miR-4506, hsa-miR-4485-5p, hsa-miR-1296-5p, hsa-miR-106a-5p, hsa-miR-186-3p, hsa-miR-199a-5p, hsa-miR-550a-3p, hsa-miR-106b-5p, hsa-miR-331-3p,
hsa-miR-2682-5p, hsa-miR-548j-5p, hsa-miR-6810-5p, hsa-miR-5690, hsa-miR-1207-5p, hsa-miR-1976, hsa-miR-200c-5p, hsa-miR-365b-3p, hsa-miR-580-3p, hsa-miR-548y, hsa-miR-381-5p, hsa-miR-6835-5p, hsa-miR-4722-3p, hsa-miR-6133, hsa-miR-6081, hsa-miR-6746-5p, hsa-miR-5787, hsa-miR-3176, hsa-miR-8085, hsa-miR-4704-3p, hsa-miR-676-3p, hsa-miR-374a-5p, hsa-miR-15a-5p, hsa-miR-1468-3p, hsa-miR-6822-5p,
hsa-miR-4676-5p, hsa-miR-1257, hsa-miR-3657, hsa-miR-575, hsa-miR-541-3p, hsa-miR-2355-3p, hsa-miR-873-5p, hsa-miR-5011-5p, hsa-miR-4324, hsa-miR-372-5p, hsa-miR-6797-5p, hsa-miR-4739, hsa-miR-6749-3p, hsa-miR-6828-5p, hsa-miR-559, hsa-miR-6783-3p, hsa-miR-6820-3p, hsa-miR-4755-3p, hsa-miR-1236-5p, hsa-miR-4697-5p, hsa-miR-6134, hsa-miR-3663-5p, hsa-miR-212-3p, hsa-miR-4258, hsa-miR-216a-5p,
hsa-miR-128-3p, hsa-miR-6846-5p, hsa-miR-4695-5p, hsa-miR-548c-5p, hsa-miR-23b-5p, hsa-miR-4269, hsa-miR-3064-3p, hsa-miR-544b, hsa-miR-519a-3p, hsa-miR-6750-3p, hsa-miR-6867-5p, hsa-miR-615-3p, hsa-miR-548s, hsa-miR-219b-3p, hsa-miR-199b-5p, hsa-miR-301b-3p, hsa-miR-26b-5p, hsa-miR-4295, hsa-miR-4756-5p, hsa-miR-1237-5p, hsa-miR-6808-5p, hsa-miR-6130, hsa-miR-4251, hsa-miR-6803-5p, hsa-miR-3191-3p,
hsa-miR-1-3p, hsa-miR-302f, hsa-miR-6840-3p, hsa-miR-641, hsa-miR-500a-5p, hsa-miR-4768-3p, hsa-miR-4722-5p, hsa-miR-4488, hsa-miR-130a-3p, hsa-miR-4519, hsa-miR-548at-5p, hsa-miR-744-5p, hsa-miR-765, hsa-miR-203a-3p, hsa-miR-23a-5p, hsa-miR-3158-5p, hsa-miR-1911-3p, hsa-miR-4430, hsa-miR-92a-3p, hsa-miR-4777-3p, hsa-miR-410-3p, hsa-miR-4736, hsa-miR-4663, hsa-miR-3670, hsa-miR-519b-3p,
hsa-miR-1249-5p, hsa-miR-4646-3p, hsa-miR-4668-3p, hsa-miR-4680-5p, hsa-miR-4766-5p, hsa-miR-6778-5p, hsa-miR-4682, hsa-miR-6806-5p, hsa-miR-3617-5p, hsa-miR-96-5p, hsa-miR-3164, hsa-miR-486-3p, hsa-miR-3914, hsa-miR-6132, hsa-miR-6752-5p, hsa-miR-6722-3p, hsa-miR-4510, hsa-miR-20b-5p, hsa-miR-8063, hsa-miR-339-5p, hsa-miR-4669, hsa-miR-548ap-5p, hsa-miR-3144-5p, hsa-miR-513b-3p, hsa-miR-1225-5p,
hsa-miR-4716-5p, hsa-miR-371a-5p, hsa-miR-1264, hsa-miR-4279, hsa-miR-7158-3p, hsa-miR-320a-3p, hsa-miR-218-5p, hsa-miR-424-5p, hsa-miR-98-5p, hsa-miR-5197-5p, hsa-miR-1909-3p, hsa-miR-7-5p, hsa-miR-6842-5p, hsa-miR-30c-2-3p, hsa-miR-186-5p
